GO term: protein secretion
Species: Macaca mulatta
Database: Gene Ontology annotations
Description: The controlled release of proteins from a cell.
Identifier: GO:0009306
Parent terms: is a protein transport; is a secretion by cell; is a establishment of protein localization to extracellular region; is a protein localization to extracellular region
Child terms with annotated genes: renin secretion into blood stream (1); insulin secretion (18); secretion of lysosomal enzymes (1); Wnt protein secretion (2); prolactin secretion (1)
Aspect: biological process
Evidence codes: IBA biological aspect of ancestor; IEA electronic annotation

Genes annotated directly (1):
- GPLD1 (glycosylphosphatidylinositol specific phospholipase D1): involved in, IBA; IEA

Genes annotated directly: involved in, IBA (17):
A0A1D5QR40, A0A1D5RL51, A0A5F7ZGV6, A0A5F7ZN59, C1QTNF5, F6VJJ8, LOC114677063, LOC706599, MIA2, MIA3, MON1A, SVBP, TANGO2, TANGO6, TMEM167A, TVP23A, TVP23B

Genes annotated directly: involved in, IEA (14):
GOLPH3, HPS6, ABCA1, CAVIN1, CRLF1, SEL1L, GSDMD, BLOC1S6, NXPE3, ERP29, PRF1, MTTP, FGG, ARFGAP3

Further genes annotated to more specific terms (23):
- CPLX1 (complexin 1)
- CPLX3 (complexin 3)
- EDNRB (endothelin receptor type B)
- FSHB (follicle stimulating hormone subunit beta)
- FSHR (follicle stimulating hormone receptor)
- HNF1A (HNF1 homeobox A)
- HNF1B (HNF1 homeobox B)
- MAFA (MAF bZIP transcription factor A)
- NAGPA (N-acetylglucosamine-1-phosphodiester alpha-N-acetylglucosaminidase)
- PARK7 (Parkinsonism associated deglycase)
- PORCN (porcupine O-acyltransferase)
- PRKACA (protein kinase cAMP-activated catalytic subunit alpha)
- PTPRN (protein tyrosine phosphatase receptor type N)
- PTPRN2 (protein tyrosine phosphatase receptor type N2)
- RAB11B (RAB11B, member RAS oncogene family)
- RAB11FIP2 (RAB11 family interacting protein 2)
- RAB3A (RAB3A, member RAS oncogene family)
- SLC30A8 (solute carrier family 30 member 8)
- SNAPIN (SNAP associated protein)
- SNX19 (sorting nexin 19)
- STX1A (syntaxin 1A)
- VIP (vasoactive intestinal peptide)
- WLS (Wnt ligand secretion mediator)
